microRNA set: PLK3
Species: Homo sapiens
Database: miEAA, miRTarBase mature

microRNAs (1):
- hsa-miR-335-5p
